Gene set: trifluoperazine CTD 00006935
Species: Homo sapiens
Database: Enrichr library DSigDB
Set type: genes related to a drug: targets, kinase assay hits, perturbation signatures and literature links
Resource: http://tanlab.ucdenver.edu/DSigDB/DSigDBv1.0/

Genes (36):
MAPK1 TP53 TDP1 PTGER2 THPO USP1 MAPK9 ATXN2 GABBR2 DRD1 STK33 CASP3 CYP2C19 SLC5A6 CBX1 HTR2C CYP2D6 HIF1A UGT1A4 RGS4 PARP1 MAPK8 MAPK14 EHMT2 SMAD3
RAD52 CYP3A4 BCL2 GLP1R HTR2A BAX CYP1A2 KCNH2 MAPK3 GABBR1 PRL
